Organism: Macaca mulatta
Source: Gene Ontology annotations
Aspect: molecular function
Evidence codes: IBA biological aspect of ancestor; IEA electronic annotation

Genes annotated directly (2):
- DCK: enables, IEA; IBA
- DGUOK: enables, IEA; IBA

GO term: deoxyguanosine kinase activity
Catalysis of the reaction: 2'-deoxyguanosine + ATP = ADP + dGMP + 2 H+.
Identifier: GO:0004138
Parent terms: is a deoxynucleoside kinase activity
